Glucosidase ii complex (GLU2ABII)
Drosophila melanogaster, FlyBase gene groups

Identifier: FBgg0002131

Members (2):
- GCS2alpha (Glucosidase 2 alpha subunit)
- GCS2beta (Glucosidase 2 beta subunit)
